Increased Circulating Sodium Level MP:0005633
Mus musculus, Enrichr library MGI Mammalian Phenotype Level 4 2024

Set type: genes associated with a phenotype
Resource: http://www.informatics.jax.org/

Genes (151):
A1cf, Actr8, Ajap1, Anxa6, Ap4e1, Atrip, Avpr2, Bach1, Baz2a, Bbs10, Bbs4, Bbs7, Brms1, C9, Ca7, Cacna2d3, Camkmt, Camsap3, Carf, Cast, Cbx6, Cd84, Cdca5, Cdh23, Cdh4,
Ceacam16, Cep295nl, Cers5, Cfap36, Chek2, Chn1, Cldn19, Cldn4, Cltrn, Coq6, Cyb5d1, Cyb5d2, CYP2C23P, Dcx, Dhx30, Dlg4, Dnaaf2, Dnaja1, Dnajb12, Dnajc14, Dntt, Dpy30, Duoxa2, Dusp4, Elof1,
Entpd1, Ermp1, Espnl, Exoc4, Fam161a, Fam185a, Fam186b, Fam53b, Fbxo7, Fdxacb1, Gad2, Ghr, Gimap6, Gjd4, Gmnc, Gys2, H1f10, Herc1, Hsf2, Hspa4l, Htr1f, Htr7, Il24, Ing4, Irf8,
Itga8, Jam2, Kcne1, Kcnj1, Kif1b, Krt77, Lsm1, Macir, Masp1, Mdk, Mlx, Moxd1, Mrps25, Mybbp1a, Myl12a, Myo7a, Myo7b, Nacad, Ncald, Ndfip2, Ndufs1, Nedd4l, Nfat5, Nfatc4, Nmrk2,
Pcsk4, Pigh, Pnmt, Ppp1r26, Prdm8, Prep, Rab20, Rab40c, Rab5a, Resp18, Rnf10, Rnf25, Rps6kl1, Rxfp2, Scel, Sdha, Sesn3, Sik3, Slc12a1, Slc1a1, Slc24a5, Slc29a3, Slc5a2, Slc6a3, Slc8a3,
SLCO1B1, Smoc2, Snapin, Sorbs2, Sox18, Sptssa, Syce1l, Syn3, Tbc1d4, Tenm4, Tex101, Timm22, Tmem151b, Tmprss15, Trappc9, Ube2m, Ulk3, Ush1c, Usp15, Vsig4, Wdr62, Wnk1, Ydjc, Zbtb32, Zbtb4,
Zfp341
